# WP_LUPUS_THERAPIES

Organism: Homo sapiens
Source: MSigDB 2026.2.Hs, WikiPathways

Lupus therapies

Members (29):
C1QA, C1QB, C1QC, C2, C3, C4A, C4B, CD19, CD22, CD28, CD38, CD40, CD40LG, CD80, CD86, IFNG, IL12A, IL12B, IL17A, IL17B, IL17C, IL17D, IL17F, IL23A, IL25,
IL6, IL6R, MS4A1, TNFSF13B

Exact source: WP5560
